mitochondrial transmembrane transport
Xenopus tropicalis, Gene Ontology annotations

The process in which a solute is transported from one side of a membrane to the other into, out of or within a mitochondrion.

Identifier: GO:1990542
Parent terms: is a mitochondrial transport; is a transmembrane transport
Child terms with annotated genes: import into the mitochondrion (25); mitochondrial L-ornithine transmembrane transport (4)
Aspect: biological process
Evidence codes: IBA biological aspect of ancestor; IEA electronic annotation

Genes annotated directly (2):
- slc25a40 (solute carrier family 25 member 40): acts upstream of or within, IEA
- slc25a39 (solute carrier family 25 member 39): acts upstream of or within, IEA

Genes annotated directly: involved in, IBA (5):
ucp3 ucp2 sfxn5 sfxn4 ucp1

Further genes annotated to more specific terms (29):
- dnajc15 (DnaJ heat shock protein family (Hsp40) member C15)
- dnajc19 (DnaJ heat shock protein family (Hsp40) member C19)
- dnlz (DNL-type zinc finger)
- grpel1 (GrpE-like 1, mitochondrial)
- grpel2 (GrpE like 2, mitochondrial)
- LOC100495907 (mitochondrial ornithine transporter 1)
- MGC108450 (MGC108450 protein)
- mpc1 (mitochondrial pyruvate carrier 1)
- mpc2 (mitochondrial pyruvate carrier 2)
- pam16 (presequence translocase associated motor 16)
- romo1 (reactive oxygen species modulator 1)
- sfxn1 (sideroflexin 1)
- sfxn2 (sideroflexin 2)
- sfxn3 (sideroflexin 3)
- slc25a15.2 (solute carrier family 25 member 15, gene 2)
- slc25a29 (solute carrier family 25 (mitochondrial carnitine/acylcarnitine carrier), member 29)
- slc25a38 (solute carrier family 25 member 38)
- timm17a (translocase of inner mitochondrial membrane 17A)
- timm17b (translocase of inner mitochondrial membrane 17B)
- timm21 (translocase of inner mitochondrial membrane 21 homolog)
- timm23 (translocase of inner mitochondrial membrane 23 homolog)
- timm44 (translocase of inner mitochondrial membrane 44 homolog)
- timm50 (translocase of inner mitochondrial membrane 50 homolog)
- tomm20 (translocase of outer mitochondrial membrane 20 homolog)
- tomm22 (translocase of outer mitochondrial membrane 22 homolog)
- tomm40 (translocase of outer mitochondrial membrane 40 homolog)
- tomm40l (translocase of outer mitochondrial membrane 40 homolog-like)
- tomm7 (translocase of outer mitochondrial membrane 7 homolog)
- tomm70 (translocase of outer mitochondrial membrane 70)
